Set: protein heterotetramerization
Species: Homo sapiens
Database: Harmonizome dataset GO Biological Process Annotations 2025
Description: The formation of a protein heterotetramer, a macromolecular structure consisting of four noncovalently associated subunits, of which not all are identical. (Gene Ontology, GO_0051290)
Link: http://amigo.geneontology.org/amigo/term/GO:0051290
Set type: biological process
Association: gene-biological process associations from curated gene annotations
Measurement: association by literature curation

Genes (14):
CBR4 CPSF6 CPSF7 FARSA FARSB GPRIN1 GRIA3 GRIN2B HSD17B8 KRT1 KRT10 NUDT21 PKD1 PRKD2
